# PD083773

Organism: Homo sapiens
Source: Probes & Drugs

Targets (4):
- CTSS (cathepsin S): biochemical pActivity 5.75
- CTSL (cathepsin L): biochemical pActivity 6.41
- CTSB (cathepsin B): biochemical pActivity 4.66
- CTSK (cathepsin K): biochemical pActivity 8.89
